Bacillus phage GA1: curated Gene Ontology annotations
Source: UniProt-GOA
Evidence codes: IPI physical interaction

identical protein binding (molecular function, GO:0042802)
- gene 12 (Peptidase S74 domain-containing protein): enables, IPI with UniProtKB:Q9FZW3 PMID:20118935
